# mitochondrial ribosome

Organism: Dictyostelium discoideum
Source: Gene Ontology annotations
Aspect: cellular component
Evidence codes: IBA biological aspect of ancestor; IEA electronic annotation

A ribosome found in the mitochondrion of a eukaryotic cell; contains a characteristic set of proteins distinct from those of cytosolic ribosomes.

Genes annotated directly (3):
- DDB_G0283823 (hypothetical protein): located in, IEA
- DDB_G0273771 (hypothetical protein): is active in, IBA
- DDB_G0273295 (hypothetical protein): is active in, IBA

Further genes annotated to more specific terms (38):
mrpl11 mrpl3 mrpl6 DDB_G0275829 DDB_G0269762 DDB_G0290299 DDB_G0275673 DDB_G0292882 DDB_G0272140 mrps4 DDB_G0289469 mrpl17 DDB_G0283275 mrpl53 mrpl27 DDB_G0292286 mrpl14 DDB_G0290147 DDB_G0281601 DDB_G0279527 mrps14 mrps7 DDB_G0283273 DDB_G0268114 DDB_G0290311
DDB_G0293090 DDB_G0278195 mrpl21 mrpl34 DDB_G0279963 mrpl15 DDB_G0281699 DDB_G0274959 DDB_G0274407 DDB_G0283861 mrpl2 mrps2 mrpl16

Identifier: GO:0005761
Parent terms: is a organellar ribosome; part of mitochondrial matrix
Child terms with annotated genes: mitochondrial large ribosomal subunit (27); mitochondrial small ribosomal subunit (12)
